uterine corpus endometrial carcinoma (part 3 of 4)
Homo sapiens, Rat Genome Database disease ontology annotations

A uterine corpus cancer that is derives from the inner lining of the uterus.

Identifier: DOID:0050939
Parent terms: is a endometrial carcinoma; is a uterine corpus cancer
Evidence codes: IAGP association of genotype and phenotype

Genes annotated directly: IAGP from ClinVar, continued:
EFNA5, EFNB2, EFNB3, EFR3A, EFS, EFTUD2, EGFL7, EGLN1, EGR1, EHD2, EHD3, EHD4, EHF, EHMT1, EHMT2, EIF1AD, EIF2A, EIF2AK1, EIF2AK2, EIF2AK4, EIF2S2, EIF2S3, EIF3A, EIF3B, EIF3D,
EIF3E, EIF3G, EIF3H, EIF3I, EIF3J, EIF3J-DT, EIF3L, EIF3M, EIF4A2, EIF4B, EIF4E, EIF4E3, EIF4ENIF1, EIF4G2, EIF4G3, EIF5, EIF5B, EIF6, EIPR1, ELAC1, ELAC2, ELAPOR1, ELAVL1, ELF1, ELF2,
ELF4, ELF5, ELK4, ELL, ELL2, ELMO1, ELMO2, ELMO3, ELMOD1, ELMOD2, ELN, ELOA, ELOB, ELOF1, ELOVL3, ELOVL7, ELP1, ELP2, ELP3, ELP5, EMB, EMC1, EMC10, EMC2, EMC3,
EMC8, EMCN, EMD, EME1, EMID1, EMILIN1, EMILIN2, EML2, EML4, EML6, EMP2, ENAH, ENDOV, ENGASE, ENO1, ENO2, ENOPH1, ENOSF1, ENOX1, ENOX2, ENPEP, ENPP2, ENPP3, ENPP4, ENPP5,
ENSA, ENTHD1, ENTPD4, ENTPD5, ENTPD7, ENTR1, ENTREP1, ENTREP3, ENY2, EP300, EP400, EPAS1, EPB41, EPB41L2, EPB41L3, EPB41L4A, EPB41L4B, EPB42, EPC1, EPCIP-AS1, EPG5, EPHA1, EPHA10, EPHA3, EPHA4,
EPHA5, EPHA6, EPHA7, EPHB1, EPHB2, EPHB3, EPHB4, EPHX2, EPHX4, EPN2, EPS15, EPS15L1, EPS8L1, EPS8L2, EPSTI1, EQTN, ERAL1, ERAP1, ERBB3, ERBB4, ERBIN, ERC1, ERC2, ERCC1, ERCC2,
ERCC4, ERG, ERGIC2, ERGIC3, ERI1, ERI3, ERICH1, ERICH3, ERICH6, ERLIN1, ERLIN2, ERMAP, ERMN, ERMP1, ERN1, ERN2, ERO1B, ERP44, ERRFI1, ERVK13-1, ESCO1, ESCO2, ESF1, ESPL1, ESPN,
ESR1, ESR2, ESRP1, ESRP2, ESRRG, ESS2, ESYT1, ESYT2, ETAA1, ETF1, ETFA, ETFB, ETFBKMT, ETFDH, ETHE1, ETS1, ETV1, ETV5, ETV7, EVI5, EVI5L, EVPL, EWSR1, EXD3, EXO1,
EXOC2, EXOC3, EXOC3L1, EXOC3L4, EXOC4, EXOC6, EXOC7, EXOG, EXOSC1, EXOSC10, EXOSC7, EXOSC8, EXPH5, EYA1, EYA2, EYA4, EYS, EZH1, EZH2, EZR, F13B, F5, F8, FAAP100, FAF1,
FAF2, FAH, FAIM, FAM110B, FAM114A1, FAM117B, FAM120A, FAM120AOS, FAM120C, FAM131A, FAM131C, FAM135A, FAM13A, FAM13B, FAM13C, FAM149A, FAM149B1, FAM162B, FAM168A, FAM171A1, FAM171A2, FAM174B, FAM174C, FAM182A, FAM184A,
FAM185A, FAM193A, FAM193B, FAM199X, FAM20A, FAM20B, FAM20C, FAM216A, FAM216B, FAM217A, FAM217B, FAM219A, FAM221A, FAM221B, FAM222B, FAM227A, FAM227B, FAM234A, FAM234B, FAM241A, FAM241B, FAM3A, FAM3B, FAM3C, FAM50A,
FAM53C, FAM66D, FAM76A, FAM76B, FAM81B, FAM8A1, FAM90A1, FAM91A1, FAM95C, FANCB, FANCC, FANCD2OS, FANCI, FANCL, FANCM, FAP, FAR1, FAR2, FARP1, FARP2, FARSB, FASTK, FASTKD4, FAT1, FAT3,
FAT4, FAU, FAXC, FAXDC2, FBF1, FBH1, FBL, FBLIM1, FBLN2, FBN1, FBN2, FBN3, FBP1, FBRS, FBRSL1, FBXL14, FBXL15, FBXL17, FBXL18, FBXL2, FBXL20, FBXL3, FBXL5, FBXL7, FBXO10,
FBXO17, FBXO2, FBXO25, FBXO27, FBXO28, FBXO3, FBXO32, FBXO36, FBXO4, FBXO40, FBXO42, FBXO5, FBXO6, FBXO7, FBXO9, FBXW10B, FBXW4, FBXW9, FCAR, FCER1A, FCER1G, FCER2, FCF1, FCGBP, FCGR3A,
FCGR3B, FCGRT, FCHO2, FCHSD1, FCHSD2, FCN3, FCRL2, FCRL3, FCRL6, FCSK, FDXACB1, FECH, FENDRR, FER, FER1L5, FERMT1, FERMT2, FERRY3, FES, FEZ2, FGA, FGD1, FGD2, FGD6, FGF18,
FGF2, FGF20, FGFR1, FGFR2, FGFR3, FGFR4, FGGY, FGL1, FGR, FHAD1, FHDC1, FHIP2B, FHIT, FHL1, FHL3, FHL5, FHOD3, FIBP, FICD, FIP1L1, FIRRM, FKBP15, FKBP3, FKBP5, FKBP8,
FKBP9, FLCN, FLI1, FLII, FLJ33534, FLNA, FLOT1, FLT1, FLT3, FLT4, FLYWCH1, FMN1, FMN2, FMNL1, FMNL2, FMNL3, FMO1, FMR1, FN3K, FN3KRP, FNBP1, FNBP1L, FNBP4, FNDC1, FNDC3A,
FNDC3B, FNIP1, FOCAD, FOLH1, FOSL1, FOSL2, FOSL2-AS1, FOXA2, FOXF1, FOXF2, FOXJ3, FOXN3, FOXN4, FOXO4, FOXP2, FOXP4, FOXRED1, FOXRED2, FPGS, FRA10AC1, FREM3, FRG1, FRMD3, FRMD4A, FRMD4B,
FRMD8, FRMPD1, FRS2, FRY, FRYL, FSAF1, FSCN3, FSD1L, FSIP1, FSIP2, FST, FSTL4, FSTL5, FTCD, FTH1, FTO, FTSJ3, FUBP1, FUBP3, FUCA1, FUNDC2, FURIN, FUT1, FUT3, FUT5,
FUT8, FXN, FXR1, FXR2, FXYD3, FXYD5, FYB2, FYCO1, FYN, FYTTD1, G2E3, G3BP1, GAB3, GABBR1, GABPA, GABPB1, GABRA4, GABRB2, GABRB3, GABRE, GABRR1, GABRR3, GAD1, GADD45A, GADD45G,
GADL1, GAK, GAL3ST4, GALC, GALK2, GALNS, GALNT1, GALNT10, GALNT11, GALNT12, GALNT14, GALNT17, GALNT18, GALNT2, GALNT3, GALNT5, GALNT6, GALNT7, GALNT9, GALNTL6, GANC, GAPDH, GAPT, GAPVD1, GAR1,
GAREM1, GARIN1A, GARIN5B, GARNL3, GARRE1, GART, GAS7, GASK1A, GATAD1, GATD3, GATM, GBA1, GBA3, GBGT1, GBP1, GBP4, GBP5, GBP6, GBP7, GCA, GCC2, GCFC2, GCK, GCLC, GCLM,
GCM1, GCN1, GCNA, GCNT1, GDA, GDAP2, GDE1, GDI2, GDPD1, GDPD4, GEMIN2, GEMIN5, GEMIN6, GEMIN8, GEN1, GET4, GFPT1, GFPT2, GFRA1, GFRA4, GFUS, GGA1, GGA2, GGA3, GGCT,
GGCX, GGH, GGNBP2, GGPS1, GGT1, GGT5, GHDC, GHR, GHRH, GHRLOS, GID4, GID8, GIGYF1, GIGYF2, GIMAP4, GIN1, GINM1, GINS1, GIPR, GIT2, GJB1, GJC1, GK, GK5, GKAP1,
GKN1, GLB1L2, GLB1L3, GLDC, GLE1, GLG1, GLI1, GLIPR1, GLIPR1L2, GLIS2, GLIS3, GLMP, GLP1R, GLRA3, GLRX3, GLS, GLTP, GLTPD2, GLUL, GLYCTK, GLYR1, GMDS, GMEB1, GMEB2, GMFB,
GMFG, GMNN, GMPPB, GMPR, GMPR2, GNA14, GNAI2, GNAI3, GNAL, GNAO1, GNAQ, GNB1L, GNB2, GNB3, GNB4, GNG2, GNG4, GNL1, GNL2, GNPDA1, GNPTAB, GNS, GOLGA3, GOLGA4, GOLGA5,
GOLGA6L10, GOLGB1, GOLIM4, GOLM1, GOLM2, GOLT1B, GON4L, GOPC, GORAB, GORASP1, GORASP2, GOT1, GP2, GP6, GPAA1, GPAM, GPANK1, GPAT2, GPAT3, GPATCH1, GPATCH11, GPATCH2, GPATCH8, GPBP1L1, GPC1,
GPC3, GPCPD1, GPD2, GPHN, GPHRA, GPI, GPKOW, GPN3, GPNMB, GPR107, GPR108, GPR132, GPR137, GPR137C, GPR153, GPR155, GPR158, GPR15LG, GPR161, GPR162, GPR176, GPR35, GPR37, GPR85, GPRC5C,
GPS1, GPSM1, GPSM2, GPT, GRAMD1C, GRAMD4, GRAP, GRASLND, GRB10, GRB14, GRB2, GRB7, GREB1, GREB1L, GREP1, GRHL2, GRIA1, GRIA2, GRIA3, GRID1, GRID2, GRIK2, GRIK4, GRIN2B, GRIN2C,
GRIN2D, GRIN3A, GRIP1, GRIP2, GRIPAP1, GRK3, GRK4, GRK5, GRK6, GRM1, GRM4, GRM5, GRPEL1, GRSF1, GRWD1, GRXCR1, GSAP, GSDMD, GSDME, GSE1, GSG1, GSK3B, GSTA1, GSTA2, GSTCD,
GSTM4, GSTO2, GSTP1, GSTZ1, GTF2A1, GTF2A2, GTF2E2, GTF2F1, GTF2F2, GTF2H1, GTF2H2, GTF2H3, GTF2H4, GTF2H5, GTF2I, GTF2IRD1, GTF3C1, GTF3C2, GTF3C3, GTF3C4, GTF3C5, GTF3C6, GTPBP2, GTPBP3, GTPBP4,
GTPBP8, GTSE1, GUCY1A1, GUCY1A2, GUCY1B1, GUF1, GUK1, GUSB, GXYLT1, GXYLT2, GYG1, GYG2, GYPE, GYS1, GZMA, GZMH, H2BC5, H3-3B, H3C4, HABP2, HACD2, HACD3, HACL1, HACL2, HADHA,
HADHB, HAGH, HAGHL, HAL, HAPLN1, HAPSTR1, HARS1, HAUS1, HAUS2, HAUS5, HAUS6, HAUS7, HAUS8, HAVCR2, HBP1, HBQ1, HBS1L, HCFC1, HCFC1R1, HCFC2, HCLS1, HCN1, HCN3, HCN4, HCST,
HDAC1, HDAC10, HDAC11, HDAC2, HDAC3, HDAC4, HDAC5, HDAC6, HDAC7, HDAC9, HDC, HDGFL2, HDHD2, HDHD5, HDLBP, HEATR1, HEATR5A, HEATR5B, HEATR6, HECTD1, HECTD3, HECTD4, HECW1, HECW2, HEG1,
HELB, HELLS, HELQ, HELZ, HELZ2, HEMK1, HEPH, HEPHL1, HERC1, HERC2, HERC3, HERC4, HERC5, HERPUD1, HES1, HEXA, HEXB, HEXD, HEXIM2, HEYL, HFM1, HGS, HGSNAT, HHIP, HHIPL1,
HHIPL2, HHLA1, HIBADH, HIBCH, HIC2, HID1, HIF1AN, HIGD1A, HINT1, HIP1R, HIPK1, HIPK2, HIPK3, HIRA, HIVEP1, HJURP, HK2, HKDC1, HLA-A, HLA-B, HLA-C, HLA-DMB, HLA-DPB1, HLA-DQA1, HLA-DQA2,
HLA-DQB1, HLA-DRB1, HLA-DRB5, HLA-E, HLCS, HLTF, HMCN1, HMG20A, HMG20B, HMGA2, HMGB1, HMGB2, HMGCL, HMGCR, HMGCS1, HMGN1, HMGN2, HMGN3, HMGXB3, HMOX1, HMOX2, HNF4G, HNRNPA1L2, HNRNPA2B1, HNRNPA3,
HNRNPAB, HNRNPC, HNRNPDL, HNRNPL, HNRNPLL, HNRNPM, HNRNPU, HNRNPUL1, HOATZ, HOMER1, HOOK2, HOOK3, HOPX, HORMAD2, HOXA1, HOXA11, HOXA2, HOXB2, HOXD8, HP1BP3, HPGDS, HPN-AS1, HPRT1, HPS4, HPSE,
HPSE2, HPX, HRG, HRH2, HSCB, HSD17B10, HSD17B13, HSD17B7, HSDL2, HSF1, HSF2, HSF2BP, HSF5, HSP90AA1, HSP90AB1, HSP90B1, HSPA12A, HSPA13, HSPA14, HSPA4, HSPA4L, HSPA5, HSPA8, HSPA9, HSPBAP1,
HSPH1, HTR3B, HTR3D, HTR4, HTRA2, HTT, HUNK, HUS1, HUWE1, HYCC1, HYCC2, HYDIN, HYKK, HYOU1, IAH1, IARS1, IBSP, IBTK, ICA1, ICAM1, ICAM2, ICE1, ICE2, ICMT, ID2,
ID3, ID4, IDE, IDH3A, IDH3B, IDO1, IDUA, IER3, IER3IP1, IFFO1, IFFO2, IFI27, IFI27L1, IFI44, IFI6, IFNAR1, IFT20, IFT25, IFT38, IFT43, IFT46, IFT52, IFT54, IFT56, IFT88,
IFTAP, IGBP1, IGDCC4, IGF2-AS, IGF2BP1, IGF2BP3, IGF2R, IGFBP4, IGFBP7, IGFN1, IGHMBP2, IGSF1, IGSF11, IGSF8, IGSF9, IGSF9B, IK, IKBKB, IKBKE, IKZF2, IL10, IL12RB1, IL12RB2, IL13RA1, IL16,
IL17RA, IL17RB, IL17RD, IL18BP, IL18RAP, IL1R2, IL1RAP, IL1RN, IL20RA, IL23R, IL2RB, IL2RG, IL32, IL33, IL34, IL3RA, IL6R, IL6ST, IL9R, ILDR2, ILF2, ILF3, ILK, ILKAP, ILRUN,
IMMP1L, IMMT, IMP4, IMPA1, IMPA2, IMPACT, IMPDH1, IMPG1, INCA1, INF2, ING1, ING4, ING5, INIP, INO80, INO80C, INO80D, INO80E, INPP5A, INPP5B, INPP5E, INPP5F, INPP5K, INPPL1, INSC,
INSIG2, INSL3, INTS10, INTS11, INTS12, INTS13, INTS15, INTS2, INTS3, INTS4, INTS6, INTS6L, INTS7, INTS8, INTU, IP6K1, IPCEF1, IPO11, IPO13, IPO5, IPO7, IPO8, IPO9, IPPK, IQCB1,
IQCE, IQCH, IQCK, IQGAP1, IQGAP2, IQGAP3, IQSEC1, IQSEC2, IQUB, IRAG1, IRAG2, IRAK2, IRAK3, IREB2, IRF1, IRF6, IRS2, IRX2, IRX3, ISG20, ISM2, ISOC2, IST1, ISYNA1, ITCH,
ITFG2, ITGA1, ITGA8, ITGA9, ITGAE, ITGAL, ITGAV, ITGAX, ITGB1, ITGB2, ITGB3, ITGB4, ITGB5, ITGB6, ITGB7, ITGB8, ITGBL1, ITIH2, ITIH4, ITIH5, ITK, ITM2A, ITM2C, ITPK1, ITPKC,
ITPR2, ITPR3, ITPRID1, ITPRID2, ITPRIPL1, ITPRIPL2, ITSN1, ITSN2, IVNS1ABP, IWS1, JAG1, JAG2, JAGN1, JAKMIP1, JAM2, JAML, JARID2, JAZF1, JAZF1-AS1, JCAD, JHY, JMJD1C, JMJD6, JMJD8, JMY,
JPH1, JPT1, JRK, KALRN, KANSL1L, KAT14, KAT2A, KAT2B, KAT5, KAT6A, KAT6B, KAT7, KAT8, KATNA1, KATNAL1, KATNAL2, KATNBL1, KATNIP, KAZALD1, KBTBD11, KBTBD12, KCMF1, KCNA2, KCNA7, KCNAB1,
KCNC3, KCNE4, KCNH2, KCNH5, KCNH7, KCNIP1, KCNJ16, KCNJ2, KCNK1, KCNK2, KCNK5, KCNMA1, KCNN1, KCNN3, KCNS3, KCNT2, KCTD1, KCTD17, KCTD19, KCTD2, KCTD3, KCTD5, KCTD7, KCTD9, KDELR1,
KDM1A, KDM1B, KDM2A, KDM3A, KDM3B, KDM4A, KDM4B, KDM4C, KDM5A, KDM5B, KDM5C, KDM6A, KDM6B, KDR, KEL, KHDRBS3, KHK, KHNYN, KHSRP, KIAA0319, KIAA0319L, KIAA0513, KIAA0586, KIAA0753, KIAA0825,
KIAA1191, KIAA1217, KIAA1328, KIAA1549, KIAA1549L, KIAA1586, KIAA1671, KIAA1958, KIAA2012, KIAA2013, KIDINS220, KIF13A, KIF13B, KIF14, KIF15, KIF16B, KIF17, KIF18A, KIF18B, KIF1A, KIF1B, KIF1C, KIF20A, KIF21A, KIF21B,
KIF22, KIF23, KIF24, KIF25, KIF27, KIF2C, KIF3A, KIF3C, KIF4A, KIF5B, KIF6, KIF7, KIF9, KIFAP3, KIFBP, KIFC1, KIFC2, KIFC3, KIN, KIRREL1, KITLG, KIZ, KLC1, KLC3, KLC4,
KLF13, KLF15, KLF4, KLF5, KLHDC1, KLHDC10, KLHDC2, KLHDC3, KLHDC4, KLHDC9, KLHL1, KLHL11, KLHL12, KLHL14, KLHL15, KLHL2, KLHL20, KLHL24, KLHL25, KLHL26, KLHL27, KLHL32, KLHL38, KLHL4, KLHL41,
KLHL42, KLHL5, KLHL6, KLHL7, KLK10, KLK12, KLK15, KLK6, KLK7, KLKB1, KLRB1, KMT2A, KMT2C, KMT2E, KMT5A, KMT5B, KNDC1, KNG1, KNL1, KNSTRN, KNTC1, KPNA2, KPNA3, KPNA5, KPNA6,
KPNB1, KPTN, KRABD3, KRABD5, KREMEN1, KREMEN2, KRI1, KRR1, KRT14, KRT17, KRT18, KRT36, KRT6B, KRT7, KRT77, KRT78, KRT8, KRT80, KRT84, KRT86, KRTCAP2, KSR1, KTN1, KXD1, KYAT3,
KYNU, L3HYPDH, L3MBTL1, L3MBTL2, L3MBTL3, LACC1, LAGE3, LAIR1, LAIR2, LAMA2, LAMA3, LAMA4, LAMB1, LAMB4, LAMC2, LAMC3, LAMP1, LAMP2, LAMP3, LAMP5, LAMTOR3, LAMTOR5, LAPTM4B, LARGE1, LARGE2,
LARP1, LARP1B, LARP4, LARP4B, LARP7, LARS1, LAS1L, LATS1, LATS2, LAX1, LBH, LBP, LCE1E, LCE5A, LCK, LCLAT1, LCMT1, LCN12, LCN2, LCN6, LCN8, LCNL1, LCOR, LCP1, LCP2,
LDAH, LDB1, LDB2, LDHA, LDHAL6A, LDHB, LDHC, LDLRAD1, LDLRAD2, LDLRAD3, LDLRAD4, LDLRAP1, LEF1, LEKR1, LEMD2, LEMD3, LENG1, LENG8, LETMD1, LFNG, LGALS12, LGALS2, LGALS3BP, LGALS4, LGALS8,
LGALS9, LGALSL, LGMN, LGR4, LGR5, LGR6, LHFPL4, LHFPL6, LHX2, LIF, LIFR, LIG1, LIG3, LILRA2, LILRA4, LILRB1, LILRB3, LILRB4, LIMA1, LIMCH1, LIMD2, LIMK2, LIMS1, LIMS2, LIN37,
LIN52, LIN7A, LIN7B, LIN9, LINC00114, LINC00265, LINC00269, LINC00395, LINC00470, LINC00471, LINC00487, LINC00539, LINC00544, LINC00578, LINC00635, LINC00639, LINC00662, LINC00838, LINC00870, LINC00907, LINC00917, LINC00922, LINC00937, LINC00955, LINC00958,
LINC00987, LINC01235, LINC01278, LINC01366, LINC01530, LINC01547, LINC01549, LINC01599, LINC02749, LINC02864, LINC02902, LINC03042, LINGO2, LINS1, LIPG, LIPI, LLGL2, LLPH, LMAN2L, LMBR1, LMBR1L, LMBRD1, LMBRD2, LMCD1, LMF2,
LMNB1, LMNTD2, LMO7, LMTK1, LMTK2, LMTK3, LNP1, LNPEP, LNPK, LNX1, LOC150935, LOC643441, LOC729737, LONP1, LONRF2, LOXHD1, LOXL2, LOXL4, LPA, LPCAT1, LPCAT2, LPCAT4, LPIN3, LPP, LPXN,
LRATD1, LRCH1, LRCH3, LRFN5, LRGUK, LRIG1, LRIG3, LRP1, LRP1B, LRP3, LRP6, LRP8, LRPAP1, LRPPRC, LRR1, LRRC1, LRRC14, LRRC15, LRRC23, LRRC25, LRRC27, LRRC3, LRRC37B, LRRC39, LRRC42,
LRRC45, LRRC47, LRRC49, LRRC4C, LRRC56, LRRC58, LRRC71, LRRC74B, LRRC8A, LRRC8B, LRRC8D, LRRCC1, LRRFIP1, LRRIQ1, LRRK1, LRRK2, LRSAM1, LRWD1, LSAMP, LSM14A, LSM14B, LSM4, LSM5, LSM6, LSM7,
LSP1, LSR, LTA4H, LTBP1, LTBP2, LTBP3, LTBP4, LTN1, LTV1, LUC7L, LUC7L3, LUZP1, LVRN, LY6G5C, LYAR, LYL1, LYLDT1, LYPD1, LYPLAL1, LYRM1, LYSMD3, LYST, LZIC, LZTFL1, LZTR1,
LZTS2, M1AP, MAB21L3, MACC1, MACF1, MACO1, MACROD1, MACROD2, MACROH2A2, MAD1L1, MAD2L2, MADD, MAF1, MAFF, MAFG, MAGEA3, MAGEC2, MAGED1, MAGI1, MAGI2, MAGI3, MAGOH, MAGOHB, MAK, MAK16,
MAL, MALSU1, MAMDC2, MAMDC4, MAML3, MAMSTR, MAN1A1, MAN1B1, MAN1C1, MAN2A2, MAN2B1, MAN2B2, MAN2C1, MANBA, MANSC1, MAP1LC3A, MAP1S, MAP2, MAP2K2, MAP2K3, MAP2K4, MAP2K5, MAP2K6, MAP2K7, MAP3K10,
MAP3K15, MAP3K2, MAP3K20, MAP3K4, MAP3K5, MAP3K6, MAP3K7, MAP3K9, MAP4, MAP4K1, MAP4K2, MAP4K3, MAP4K4, MAP4K5, MAP6D1, MAP7D1, MAP7D2, MAPDA, MAPK1, MAPK10, MAPK11, MAPK14, MAPK15, MAPK1IP1L, MAPK6,
MAPK8, MAPK8IP1, MAPKAP1, MAPKAPK2, MAPKAPK3, MAPKBP1, MAPRE2, MARCHF1, MARCHF10, MARCHF2, MARCHF3, MARCHF4, MARCHF5, MARCHF6, MARCHF7, MARCO, MARF1, MARK1, MARK2, MARK3, MAST2, MAST3, MAST4, MASTL, MATCAP2,
MATN2, MATN4, MATR3, MB21D2, MBD2, MBD3, MBD5, MBIP, MBNL1, MBOAT1, MBOAT2, MBTPS1, MBTPS2, MCC, MCF2, MCF2L, MCM10, MCM3, MCM3AP, MCM5, MCM6, MCM7, MCM8, MCM9, MCMBP,
MCOLN1, MCOLN3, MCPH1, MCRIP1, MCRIP2, MCTP1, MCTP2, MCTS1, MDC1, MDFI, MDFIC, MDGA2, MDM2, MDM4, MDN1, ME2, MEA1, MEAF6, MEAK7, MECOM, MECP2, MED1, MED10, MED12, MED12L,
MED13, MED13L, MED14, MED16, MED17, MED19, MED27, MED28, MED30, MED31, MED4, MED6, MEF2D, MEG3, MEGF11, MEGF6, MEGF8, MEI1, MEIKIN, MEIOC, MEIS1, MEIS2, MELK, MELTF, MEMO1,
MEST, MET, METAP1, METAP1D, METAP2, METTL13, METTL17, METTL22, METTL24, METTL26, METTL27, METTL2A, METTL5, METTL9, MEX3A, MFAP1, MFAP2, MFF, MFGE8, MFN1, MFNG, MFSD1, MFSD12, MFSD2A, MGA,
MGAT4A, MGAT4B, MGAT4D, MGAT5, MGLL, MGME1, MGMT, MGRN1, MGST2, MGST3, MIA2, MIA3, MIAT, MIB1, MIB2, MICA, MICAL1, MICAL2, MICAL3, MICALL1, MICALL2, MICU2, MID1, MID2, MIDN,
MIER1, MIER2, MIER3, MIGA1, MIGA2, MIMS2, MINDY1, MINDY2, MINDY3, MINK1, MIOS, MIOX, MIPEP, MIPOL1, MIR31HG, MIR3667HG, MIR550A3HG, MIR99AHG, MIS18BP1, MISFA, MISP, MIX23, MKLN1, MKNK2, MKRN1,
MKRN2, MKS1, MKX, MLEC, MLF1, MLF2, MLH3, MLKL, MLLT1, MLLT10, MLLT6, MLPH, MLST8, MLX, MLXIP, MLXIPL, MMAB, MMACHC, MMGT1, MMP10, MMP11, MMP15, MMP16, MMP26, MMP7,
MMRN1, MMRN2, MMS19, MND1, MNT, MOB1B, MOB2, MOB3A, MOB3B, MOBP, MOCOS, MOCS1, MOCS2, MOGAT1, MON2, MORC1, MORC2, MORC3, MORC4, MORF4L1, MORN1, MORN2, MORN3, MOSPD2, MOV10,
MPC1, MPDU1, MPDZ, MPHOSPH10, MPHOSPH8, MPHOSPH9, MPL, MPND, MPP1, MPP2, MPP7, MPPED2, MPRIP, MPST, MPV17L2, MPZL3, MR1, MRC2, MRE11, MRFAP1, MRFAP1L1, MRGBP, MRGPRX2, MRI1, MRM1,
MROH1, MROH2B, MROH5, MROH6, MROH8, MROH9, MRPL1, MRPL10, MRPL13, MRPL17, MRPL2, MRPL21, MRPL22, MRPL24, MRPL27, MRPL28, MRPL30, MRPL35, MRPL38, MRPL39, MRPL4, MRPL40, MRPL45, MRPL48, MRPL49,
MRPL51, MRPL58, MRPL9, MRPS17, MRPS18A, MRPS22, MRPS26, MRPS27, MRPS31, MRPS35, MRPS5, MRPS6, MRPS7, MRPS9, MRRF, MRS2, MRTFA, MS4A14, MS4A4A, MS4A6A, MS4A6E, MS4A7, MSC-AS1, MSH4, MSI1,
MSI2, MSL1, MSL3, MSL3B, MSLN, MSN, MSR1, MSRA, MSRB1, MSRB2, MSRB3, MST1, MSX1, MT2A, MTA1, MTA2, MTA3, MTARC2, MTBP, MTCH1, MTCH2, MTCL1, MTCL2, MTDH, MTERF2,
MTERF3, MTF1, MTF2, MTFR1, MTFR2, MTG1, MTG2, MTHFD1, MTHFD1L, MTHFD2, MTHFD2L, MTHFSD, MTIF2, MTLN, MTM1, MTMR1, MTMR10, MTMR12, MTMR4, MTMR6, MTNAP1, MTNR1B, MTO1, MTOR, MTREX,
MTRF1L, MTSS1, MTSS2, MTUS1, MTX1, MTX2, MTX3, MUC12, MUC13, MUC17, MUC21, MUC22, MUC4, MUC5B, MUC6, MUS81, MUSK, MX1, MXD1, MXD4, MXI1, MXRA5, MXRA7, MYBBP1A, MYBL1,
MYBL2, MYBPC2, MYCBP2, MYCBPAP, MYDGF, MYH10, MYH13, MYH14, MYH3, MYLIP, MYO10, MYO15A, MYO15B, MYO16, MYO18A, MYO18B, MYO19, MYO1B, MYO1C, MYO1E, MYO1F, MYO1G, MYO1H, MYO3A, MYO3B,
MYO5A, MYO5B, MYO5C, MYO6, MYO7A, MYO7B, MYO9A, MYO9B, MYOCD, MYOF, MYOM1, MYOM2, MYOM3, MYPN, MYRF, MYRIP, MYT1L, N4BP1, N4BP2, N4BP2L1, N4BP2L2, NAA10, NAA15, NAA16, NAA25,
NAA30, NAA40, NAA50, NAA60, NAAA, NAALAD2, NAALADL1, NAALADL2, NAB2, NABP2, NACA, NACC2, NADK, NADSYN1, NAE1, NAGA, NAGK, NALCN, NAMA, NAMPT, NAP1L1, NAP1L4, NAPEPLD, NAPG, NAPRT,
NARF, NARS1, NARS2, NASP, NAT1, NAT10, NAT14, NAV2, NAV3, NAXE, NBAS, NBEAL1, NBEAL2, NBN, NBPF1, NBPF3, NBR1, NCAM1, NCAM2, NCAN, NCAPD2, NCAPD3, NCAPG, NCAPG2, NCAPH,
NCBP1, NCBP2, NCBP3, NCF4, NCKAP1, NCKAP1L, NCKAP5, NCKAP5L, NCKIPSD, NCLN, NCOA1, NCOA2, NCOA3, NCOA4, NCOA6, NCOA7, NCOR2, NCR1, NCS1, NCSTN, NDC1, NDC80, NDE1, NDFIP1, NDFIP2,
NDOR1, NDRG3, NDST1, NDST3, NDUFA1, NDUFA11, NDUFA5, NDUFA6, NDUFA8, NDUFA9, NDUFAB1, NDUFAF4, NDUFAF5, NDUFAF6, NDUFAF7, NDUFB11, NDUFB2, NDUFB5, NDUFB7, NDUFB9, NDUFC1, NDUFS1, NDUFS2, NDUFS4, NDUFS5,
NDUFS6, NDUFV2, NEBL, NECAB2, NECAB3, NECAP2, NECTIN1, NEDD4, NEDD4L, NEFM, NEGR1, NEIL1, NEIL2, NEIL3, NEK11, NEK2, NEK5, NEK6, NEK8, NEK9, NELFA, NELFB, NELFCD, NELL1, NELL2,
NEMF, NEMP2, NENF, NEO1, NET1, NETO2, NEURL1B, NEURL4, NEXMIF, NF2, NFAM1, NFASC, NFAT5, NFATC3, NFE2L1, NFE2L2, NFIA, NFIX, NFKB1, NFKBIB, NFKBIE, NFKBIL1, NFRKB, NFS1, NFU1,
NFX1, NFYB, NFYC, NGDN, NGEF, NGLY1, NHEJ1, NHERF1, NHLRC2, NHS, NHSL1, NHSL2, NHSL3, NIBAN2, NID1, NID2, NIF3L1, NIN, NINL, NIP7, NIPA1, NIPAL1, NIPAL2, NIPAL3, NIPAL4,
NIPSNAP1, NIPSNAP2, NIPSNAP3A, NIPSNAP3B, NIT2, NKAPD1, NKD2, NKIRAS1, NKIRAS2, NKPD1, NKX2-2, NKX2-5, NKX3-1, NKX6-3, NLE1, NLGN1, NLGN2, NLK, NLN, NLRC5, NLRP12, NLRP3, NLRP8, NMD3, NME5,
NME7, NME9, NMI, NMNAT1, NMNAT2, NMRK1, NMT1, NMU, NOA1, NOC2L, NOC3L, NOC4L, NOCT, NOD2, NOL10, NOL11, NOL12, NOL3, NOL4L, NOL7, NOL8, NOL9, NOLC1, NOM1, NOMO1,
NOP14, NOP2, NOP53, NOP58, NOP9, NOSIP, NOTCH2, NOTCH4, NOVA1, NOX1, NOX3, NOX4, NPAS1, NPAS4, NPC1, NPC1L1, NPC2, NPDC1, NPEPPS, NPHP1, NPLOC4, NPM1, NPR1, NPR3, NQO2,
NR1H2, NR1H4, NR2C1, NR2C2, NR2E3, NR2F6, NR3C1, NR4A1, NR4A2, NR5A2, NR6A1, NRAP, NRAS, NRCAM, NRDC, NRDE2, NRF1, NRG3, NRG4, NRN1, NRP1, NRP2, NRSN1, NRTN, NRXN1,
NRXN3, NSD1, NSD2, NSD3, NSDHL, NSFL1C, NSL1, NSMAF, NSMCE2, NSRP1, NSUN6, NSUN7, NT5DC1, NT5DC2, NT5DC3, NTF3, NTM, NTN5, NTPCR, NTRK3, NUAK1, NUAK2, NUB1, NUBP1, NUCB1,
NUCB2, NUCLEOLIN, NUDC, NUDCD1, NUDCD3, NUDT12, NUDT13, NUDT16, NUDT16L1, NUDT18, NUDT19, NUDT2, NUDT7, NUDT9, NUF2, NUFIP1, NUGGC, NUMB, NUMBL, NUP107, NUP133, NUP153, NUP160, NUP188, NUP205,
NUP210, NUP210L, NUP214, NUP35, NUP37, NUP42, NUP58, NUP88, NUP93, NUP98, NUS1, NUSAP1, NUTF2, NVL, NWD1, NXF1, NXF3, NXPE3, NXPH2, OAS3, OAZ2, OBI1, OBSCN, OBSL1, OCEL1,
OCIAD1, OCIAD2, OCLN, OCRL, ODAD4, ODC1, ODF2, ODR4, OGDH, OGDHL, OGFOD1, OGFOD3, OGG1, OGT, OLA1, OLFM1, OLFML2A, OLMALINC, OPALIN, OPLAH, OPN3, OPN5, OPTN, ORAI2, ORC2,
ORC3, ORC5, ORM2, ORMDL1, ORMDL2, OS9, OSBP, OSBPL10, OSBPL11, OSBPL1A, OSBPL3, OSBPL6, OSBPL8, OSBPL9, OSCP1, OSGIN1, OSGIN2, OSR2, OSTF1, OSTM1, OTOA, OTOG, OTOGL, OTUB1, OTUD3,
OTUD4, OTUD5, OTUD7B, OTULIN, OTULINL, OTX2-AS1, OVCH1-AS1, OVGP1, OXA1L, OXCT1, OXR1, OXSR1, P2RX3, P2RX4, P2RX7, P2RY8, P3H1, P3H2, P3H3, P4HA1, P4HA2, P4HA3, PAAF1, PABIR2, PABPC1,
PACC1, PACSIN1, PACSIN2, PADI1, PADI3, PADI4, PADI6, PAFAH1B3, PAFAH2, PAG1, PAICS, PAIP1, PAK1IP1, PAK2, PAK4, PALLD, PALS2, PAM, PAN2, PAN3, PANK1, PANK2, PANK4, PANX1, PAOX,
PAPOLA, PAPOLG, PAPSS1, PAPSS2, PAQR5, PAQR8, PARD3, PARD3B, PARG, PARL, PARM1, PARN, PARP1, PARP10, PARP12, PARP15, PARP2, PARP4, PARP6, PARP9, PARPBP, PARVA, PARVB, PARVG, PASK,
PATJ, PATL1, PATZ1, PAX5, PAX9, PAXBP1, PBRM1, PBX2, PBX3, PBX4, PCBP2, PCDH11X, PCDH15, PCDH19, PCF11, PCGF2, PCGF3, PCGF5, PCGF6, PCID2, PCM1, PCMTD1, PCNP, PCNT, PCNX1,
PCNX2, PCNX4, PCSK2, PCSK4, PCSK5, PCSK6, PCSK7, PCYOX1L, PCYT1A, PCYT2, PDCD1, PDCD10, PDCD11, PDCD2L, PDCD4, PDCD6IP, PDE10A, PDE1A, PDE1B, PDE1C, PDE2A, PDE4A, PDE4B, PDE4D, PDE4DIP,
PDE5A, PDE6B, PDE6C, PDE7B, PDE8A, PDE9A, PDGFA, PDGFC, PDGFD, PDHA1, PDHB, PDHX, PDIA2, PDIA3, PDIA4, PDIA5, PDK3, PDLIM1, PDLIM2, PDLIM5, PDLIM7, PDPN, PDPR, PDSS1, PDSS2,
PDXDC1, PDXK, PDZD11, PDZD2, PDZD4, PDZD8, PDZK1IP1, PDZRN3, PDZRN4, PEA15, PEAK3, PEBP4, PECR, PELI1, PELI2, PELI3, PELP1, PEMT, PEPD, PER2, PES1, PEX11G, PEX12, PEX14, PEX7,
PFDN1, PFDN4, PFDN6, PFKFB3, PFKL, PFKM, PFKP, PFN2, PGAM5, PGAP2, PGAP6, PGBD2, PGBD5, PGC, PGD, PGF, PGGHG, PGGT1B, PGK1, PGM1, PGM2, PGM2L1, PGM3, PGM5, PGPEP1,
PGR, PGRMC1, PGS1, PHACTR2, PHACTR4, PHB2, PHC1, PHC2, PHEX, PHF10, PHF12, PHF14, PHF19, PHF20, PHF20L1, PHF21A, PHF21B, PHF3, PHF7, PHF8, PHIP, PHKA1, PHKA2, PHKB, PHLDB1,
PHLDB2, PHLPP1, PHLPP2, PHPT1, PHRF1, PHTF1, PHTF2, PHYH, PHYHD1, PHYKPL, PI16, PI4K2B, PI4KA, PI4KB, PIANP, PIAS1, PIAS2, PIAS4, PIBF1, PICALM, PICK1, PIDD1, PIEZO1, PIEZO2, PIF1,
PIGB, PIGF, PIGG, PIGK, PIGQ, PIGU, PIH1D1, PIK3C2B, PIK3C3, PIK3R1, PIK3R2, PIK3R4, PIK3R5, PIK3R6, PIKFYVE, PILRA, PIM2, PIMREG, PINLYP, PINX1, PIP4K2B, PIP5K1A, PIP5K1B, PITHD1, PITPNA,
PITPNB, PITPNC1, PITPNM1, PITRM1, PIWIL1, PJA2, PKD1, PKD1L1, PKD1L2, PKD2L1, PKHD1L1, PKM, PKN1, PKN2, PKN3, PKNOX1, PKNOX2, PKP1, PKP3, PKP4, PLA1A, PLA2G12A, PLA2G4C, PLA2G4D, PLA2R1,
PLAGL2, PLAT, PLB1, PLBD2, PLCB2, PLCB3, PLCB4, PLCD3, PLCE1, PLCG1, PLCG2, PLCH1, PLCH2, PLCXD1, PLCXD2, PLCXD3, PLEC, PLEKHA1, PLEKHA2, PLEKHA3, PLEKHA4, PLEKHA5, PLEKHA6, PLEKHA7, PLEKHA8,
PLEKHB1, PLEKHD1, PLEKHF1, PLEKHG1, PLEKHG2, PLEKHG4, PLEKHG4B, PLEKHG6, PLEKHG7, PLEKHH2, PLEKHN1, PLEKHO1, PLEKHS1, PLIN1, PLIN3, PLIN4, PLIN5, PLK2, PLK3, PLK4, PLOD1, PLOD3, PLP2, PLPBP, PLPP2,
PLPP7, PLRG1, PLS1, PLS3, PLSCR1, PLSCR2, PLXDC1, PLXDC2, PLXNA1, PLXNA2, PLXNA3, PLXNA4, PLXNB1, PLXNB2, PLXNC1, PLXND1, PM20D2, PMFBP1, PMM1, PMPCA, PMS1, PNCK, PNISR, PNLDC1, PNLIPRP3,
PNMA8A, PNN, PNO1, PNP, PNPLA2, PNPLA4, PNPLA6, PNPLA7, PNPLA8, PNPT1, POC5, PODN, POF1B, POFUT1, POFUT2, POGLUT2, POGLUT3, POGZ, POLA1, POLA2, POLB, POLD2, POLDIP2, POLDIP3, POLE2,
POLG, POLH, POLL, POLM, POLN, POLR1A, POLR1C, POLR1E, POLR2A, POLR2B, POLR2C, POLR2E, POLR2G, POLR2J, POLR2J2, POLR3A, POLR3C, POLR3D, POLR3E, POLR3G, POLR3GL, POLR3H, POLRMT, POM121, POM121C
